Organism: Homo sapiens
Source: MSigDB 2026.2.Hs, GO biological process

Members (79):
RNF6, ULK1, PTPRS, NTN1, DCC, MACF1, PUM2, RTN4R, SEMA6C, ISLR2, TRPV2, BMPR2, MAP3K13, ANAPC2, BDNF, ARHGAP4, SPP1, TRPC5, RAB21, ZFYVE27, PLXNA4, APOE, SEMA7A, SEMA6D, CDH2,
GOLGA4, SEMA3A, PAFAH1B1, EFNA5, L1CAM, NRCAM, EPHA7, DISC1, PAK1, POU4F2, BCL11A, CDKL3, NRP1, SEMA5A, DNM2, RGMA, TRIM46, MT3, SEMA4D, CXCL12, LIMK1, MAPT, MAP1B, ISLR, ADCY10,
VIM, MEGF8, MAP2, RTN4, CLASP2, DIP2B, SIN3A, CTTN, ADNP, SMURF1, SEMA3G, RUFY3, CDH1, JUP, CDKL5, ABL1, KIAA0319, TWF2, GDI1, DSCAM, FGF13, SLIT1, PLXNA3, SHTN1, ULK2,
OLFM1, GSK3B, VEGFA, MAG

Gene set: GOBP_REGULATION_OF_EXTENT_OF_CELL_GROWTH
regulation of extent of cell growth
Exact source: GO:0061387
